Mitochondrial translation release factor family (MTRF)
Homo sapiens, HGNC gene groups

References: PMID:31896602, PMID:24352605, PMID:25233460, PMID:33243891.

Identifier: HGNC group 2044

Members (4):
MRPL58 MTRF1 MTRF1L MTRFR
